Organism: Homo sapiens
Source: ChEA3 tissue library, adipose
Content: genes co-expressed with the factor in samples of this tissue

Co-expressed genes (300):
AC013474.4, SLC25A21, VWA5B1, ZNF763, RNASE10, ZNF16, ZIK1, MAP1LC3B2, TRPM6, GTF2IP7, SRGAP2D, AFG2B, RP11-408P14.1, MPLKIP, BAIAP3, C11orf71, EZH2, DZIP1L, TRIM68, RP11-77H9.1, INO80B, FAM131A, MTATP8P2, TBXA2R, RGN,
LTC4S, TMEM185A, AFG3L1P, IL23A, DNAJC14, FGD3, COQ10A, RGL3, ANKS4B, TSLIG3C, RCN1P2, CTTNBP2, DRG2, INSIG2, IQCN, GRIA4, DGKQ, TMEM179B, SEMA6C, ZNF423, BOLA3, SEC22A, PPP1R16B, CIPC, CCDC162P,
ZNG1C, SLC25A18, SNX7, ADH1C, MALSU1, MTCO2P12, OSTF1, SEC22C, RNASEH2C, CC2D1A, MESD, PPARD, CAMK2G, BACC1, C3orf62, BACE2, NT5C3B, MMP25, LRRN3, MRPL49, SRD5A3, ZNF383, FZD5, ZNF469, ERBB3,
AKIRIN1, ADAP2, OTUB1, LLPH, DACT3, UBE3B, VWA8, VSIG4, ZNF761, CEP192, DENND10, DTWD1, FAM3A, ARHGEF10L, GNPTAB, COG3, MACC1, ZER1, KIAA0319L, CXCL16, SGPL1, ITGAM, RUFY3, AC006509.7, RNF103,
H2AC25, CFAP97, LRCH3, MRPS7, THOC2, RHOXF2B, CORO1A, FBXO9, EMC4, N4BP1, TMX1, TLCD4, ZNF219, RSPRY1, GINM1, GOLT1B, PNPLA6, RASGRP3, MOB3A, RBPJ, LCMT2, PDP2, NPC1, ATP5MC3, FXR2,
RBBP7, SMC1A, RABEP1, PPIG, C5orf24, PRR5, MIGA1, FER, RAPGEF2, DDX52, CASKIN2, EP400, BCL2L13, PLEKHA1, AKT3, RP11-701H24.9, MAPK9, SMC4, AGL, RTF2, TMEM64, TMEM107, SH3BP2, SLCO2B1, PDXDC1,
GIMAP4, ZFHX3, PISD, RPS3, SUPT6H, PLEKHM2, SNHG32, CIC, PRPF8, SREK1, PPP3CB, ITPK1, DCUN1D1, RBBP4, CCAR1, ZMYM2, EMC3, UROS, ZYXP1, BIN1, IGHVII-40-1, IGHVII-43-1D, IGHV3-37, RABGGTB, RP11-432M8.7,
LL22NC03-23C6.12, RP11-600G3.1, RP5-1128N12.2, KRTAP22-1, CCNB1IP1P2, RP1-209B9.2, MARCHF7, UBE2G2, RP11-715L17.1, OR5AC1, MAGEA9, OR11Q1P, RP11-313I2.8, CDRT15P5, RP11-561G1.3, RP11-272M24.2, RP11-163O19.11, AP006288.1, RP11-440L16.1, RPS17P17, DEFA9P, RNF138P2, RP11-140I16.2, RP11-529O20.2, RP11-552J9.14,
OR5H4P, AC073465.2, MTHFD2P2, RP11-292I17.1, RP5-905H7.4, RP11-351N4.4, GS1-69O6.1, RP11-726G23.11, RP11-463J7.1, RPL7AP13, RP11-498M14.2, TRAV32, MLECP1, RP11-359P18.5, CTC-280C13.1, GU182351.11, RP11-586K12.5, RP11-536C10.15, RP11-626I20.2, PPP1R1AP2, RP5-1004I9.2, RP11-362M19.1, RP11-541G7.4, MTCYBP9, LRRC34P2,
RP11-48L13.1, CTB-60E11.12, OR8J2, RP11-656A10.1, OR2AQ1P, RP11-529A4.15, RP11-421H10.2, RP11-554L12.2, UBL5P3, RP4-657M3.2, CH17-223I5.10, RAB9AP4, RP11-143E21.1, CTD-2564P9.3, RP1-138A5.2, RP11-545G3.2, RP11-472F14.4, DEFB106A, RP11-134N8.2, MTND4P17, RP11-1J4.1, AC053503.2, RP11-161P17.2, RP4-608O15.4, FAM197Y1P,
OR1M4P, RP11-82O2.2, GU182339.6, RP11-484M3.5, RP11-183E24.1, RP11-5P18.11, AARS1P1, ABC8-43014700C16.1, AC005042.1, AC006335.10, AC006499.9, AC007322.3, AC007322.5, AC007742.3, AC008622.1, AC009121.1, LINC03052, AC010086.5, AC010141.8, AC010154.2, AC010518.3, AC011380.1, AC012363.1, AC016734.1, AC017019.1,
AC018902.1, AC022210.1, AC026449.1, AC055866.1, AC063956.1, AC063956.2, AC069157.1, AC069499.1, AC073130.2, AC087651.1, AC091304.1, AC097463.2, AC098784.1, AC104581.1, AC105009.1, AC126407.1, AC127391.3, AF196972.10, AL049872.1, AL133475.1, AL135842.1, AL138751.1, AL158839.1, AL162426.1, AL356135.1

Transcription factor: SCML4 (Scm polycomb group protein like 4)
